microRNA set: Seizures
Species: Rattus norvegicus
Database: miEAA, MNDR mature

microRNAs (10):
- rno-miR-122-5p
- rno-miR-134-5p
- rno-miR-155-5p
- rno-miR-203a-3p
- rno-miR-210-3p
- rno-miR-298-5p
- rno-miR-29c-3p
- rno-miR-34b-3p
- rno-miR-450a-5p
- rno-miR-98-5p
